Organism: Homo sapiens
Source: Human Phenotype Ontology gene annotations

Genes with this phenotype in their diseases (1):
- FCGR2C (Fc gamma receptor IIc (gene/pseudogene)): Immune thrombocytopenia (ORPHA:3002, frequent)

Phenotype: Liver kidney microsome type 1 antibody positivity
The presence of autoantibodies (immunoglobulins) in the serum that react against P450 2D6, a cytochrome P450 mono-oxygenase. Anti-LKM-1 antibodies are considered to be a diagnostic marker of autoimmune hepatitis type 2 (AIH2).
Identifier: HP:0030908
Synonyms: Anti-liver kidney microsomal type 1 antibody positivity; Anti-LKM-1 positive; Anti-LKM1 antibody positivity; Anti-type I liver-kidney microsomal antibody positivity
Parent terms: is a Autoimmune antibody positivity
